# Hyperinsulinism diffuse

Organism: Homo sapiens
Source: Enrichr library Rare Diseases AutoRIF Gene Lists
Set type: genes associated with a disease
Resource: https://amp.pharm.mssm.edu/geneshot/

Genes (78):
ABCC8, ABCG1, ACE, AGA, APOB, ARX, BAX, CACNA1D, CAD, CD4, CD79A, CD79B, CDK6, CDKN1B, CDKN1C, CRH, CRP, CYP19A1, DGUOK, DPP4, EGF, EGFR, F2, FAS, FOXA2,
GAMT, GCK, GEM, GIP, GK, GLUD1, HADH, HBA1, HCRT, HK1, HNF1A, HNF4A, HP, IGF2, IGFBP3, IKBKB, INS, KCNJ1, KCNJ11, KCNJ5, LGALS3, MAL, MARCO, MEN1, MKI67,
MOS, MTOR, NKX2-2, NMS, NODAL, PAX4, PGM1, PMM2, PNPLA2, POLE, POLI, POMC, PREX2, PTEN, PTH, PYY, RHO, SKP2, SLC16A1, SLC6A8, SPINK1, SRD5A2, SRI, SST, TG,
TRH, UCP2, WRN
